# MP_ROUND_HEAD

Organism: Mus musculus
Source: MSigDB 2026.2.Mm, Mammalian Phenotype Ontology

overall shape of the head is more circular than usual as viewed from the front

Members (13):
- Bpnt2 (3'(2'), 5'-bisphosphate nucleotidase 2)
- Braf (B-Raf proto-oncogene, serine/threonine kinase)
- Chd7 (chromodomain helicase DNA binding protein 7)
- Csgalnact1 (chondroitin sulfate N-acetylgalactosaminyltransferase 1)
- Eml1 (echinoderm microtubule associated protein like 1)
- Fgfr3 (fibroblast growth factor receptor 3)
- Lrrc56 (leucine rich repeat containing 56)
- Ltbp3 (latent transforming growth factor beta binding protein 3)
- Mmp14 (matrix metallopeptidase 14 (membrane-inserted))
- Npr2 (natriuretic peptide receptor 2)
- Rit1 (Ras-like without CAAX 1)
- Slc10a7 (solute carrier family 10 (sodium/bile acid cotransporter family), member 7)
- Tmem94 (transmembrane protein 94)

Exact source: MP:0030245
